Organism: Homo sapiens
Source: Enrichr library Jensen TISSUES
Set type: genes or proteins expressed in a tissue or cell type
Resource: http://tissues.jensenlab.org/

Genes (16):
- SLC23A1 (solute carrier family 23 member 1)
- ISCA1 (iron-sulfur cluster assembly 1)
- MRPS22 (mitochondrial ribosomal protein S22)
- SMYD2 (SET and MYND domain containing 2)
- TOMM6 (translocase of outer mitochondrial membrane 6)
- AKR1B10 (aldo-keto reductase family 1 member B10)
- ADPRS (ADP-ribosylserine hydrolase)
- PUDP (pseudouridine 5'-phosphatase)
- CBX1 (chromobox 1)
- SERPINB3 (serpin family B member 3)
- CCDC47 (coiled-coil domain containing 47)
- YAE1 (YAE1 maturation factor of ABCE1)
- PRTFDC1 (phosphoribosyl transferase domain containing 1)
- CRLS1 (cardiolipin synthase 1)
- SERPINF1 (serpin family F member 1)
- RSBN1 (round spermatid basic protein 1)

Gene set: Liver_cancer_cell
